Organism: Caenorhabditis elegans
Source: TF2DNA, genes with a predicted binding site upstream (part 3 of 4)

Predicted targets, continued:
mam-6, mam-7, mam-8, manf-1, mans-1, mans-2, mans-3, mans-4, map-2, maph-1.1, maph-1.2, maph-1.3, maph-9, marb-1, marc-1, marc-2, marc-3, marc-4, marc-6, marg-1, mask-1, mat-1, mat-3, math-1, math-11,
math-15, math-18, math-19, math-21, math-23, math-27, math-29, math-3, math-30, math-31, math-32, math-33, math-34, math-38, math-45, math-46, math-47, math-48, math-49, math-6, mau-2, mau-8, max-1, max-2, mbk-2,
mbl-1, mboa-2, mboa-3, mboa-5, mboa-7, mbr-1, mbtr-1, mca-1, mca-2, mca-3, mcat-1, mcd-1, mce-1, mcm-2, mcm-3AP, mcm-4, mcm-5, mcrs-1, mct-1, mct-2, mctp-1, mcu-1, mdf-2, mdh-1, mdh-2,
mdt-1.2, mdt-10, mdt-11, mdt-15, mdt-17, mdt-18, mdt-20, mdt-26, mdt-27, mdt-29, mdt-9, mec-1, mec-10, mec-14, mec-15, mec-17, mec-18, mec-2, mec-3, mec-8, mec-9, mecr-1, med-1, mek-2, mekk-3,
mel-11, mel-26, mel-28, mel-46, melo-2, memb-2, mes-2, mes-3, mes-4, mes-6, mesp-1, met-1, metl-13, metl-2, metl-6, metr-1, mett-10, mev-1, mex-1, mfap-1, mfsc-1, mfsd-10, mfsd-12, mfsd-6, mfsd-8.1,
mfsd-8.3, mfsd-8.5, mgl-1, mgl-2, mgl-3, mgrn-1, mics-1, micu-3, mif-1, mif-2, mif-4, mig-13, mig-14, mig-15, mig-17, mig-22, mig-23, mig-32, mig-39, mig-5, mig-6, mihp-2, mip-1, mip-2, mir-8199,
miro-1, mis-12, mix-1, mjl-1, mkk-4, mks-2, mks-5, mks-6, mksr-1, mksr-2, mlc-4, mlc-6, mlc-7, mlcd-1, mlh-1, mlp-1, mls-2, mlt-2, mltn-11, mltn-12, mltn-13, mltn-2, mltn-3, mltn-5, mltn-6,
mltn-7, mltn-8, mmab-1, mmcm-1, mnm-2, moa-2, moag-4, mob-1, mob-2, mob-3, moc-1, moc-3, moc-5, mocs-1, mod-1, moe-3, mog-1, mogs-1, moma-1, mop-25.1, mop-25.2, morc-1, mpc-1, mpdu-1, mpk-1,
mppa-1, mppb-1, mps-1, mps-2, mps-3, mps-4, mpst-4, mpst-7, mpz-1, mpz-5, mrck-1, mre-11, mrp-1, mrp-3, mrp-8, mrpl-1, mrpl-11, mrpl-15, mrpl-17, mrpl-2, mrpl-21, mrpl-23, mrpl-28, mrpl-30, mrpl-32,
mrpl-36, mrpl-45, mrpl-48, mrpl-49, mrpl-51, mrpl-54, mrpl-55, mrpl-58, mrps-10, mrps-16, mrps-17, mrps-18B, mrps-21, mrps-22, mrps-23, mrps-25, mrps-26, mrps-27, mrps-28, mrps-30, mrps-33, mrps-35, mrrf-1, msa-1, msd-1,
msd-2, msd-3, msh-5, msh-6, msp-113, msp-152, msp-19, msp-3, msp-31, msp-33, msp-36, msp-38, msp-57, msp-76, msp-79, msp-81, mspn-1, msra-1, msrp-1, msrp-3, msrp-4, msrp-5, msrp-6, mtch-1, mtcl-1,
mter-4, mth-2, mthf-1, mtig-1, mtm-1, mtm-3, mtm-5, mtm-6, mtp-18, mtpn-1, mtq-2, mtre-1, mtrf-1L, mtss-1, mtx-1, mtx-2, mua-3, mua-6, mul-1, mus-101, mus-81, mut-15, mut-16, mut-7, mxl-2,
mxl-3, mxt-1, myo-3, myrf-1, myrf-2, mys-1, mys-2, mys-4, nabp-1, nac-2, nac-3, nadk-1, nanp-1, nape-2, nas-10, nas-13, nas-14, nas-15, nas-17, nas-19, nas-20, nas-21, nas-22, nas-25, nas-27,
nas-28, nas-31, nas-36, nas-37, nas-38, nas-4, nas-7, nasp-1, natc-1, nbet-1, nbs-1, nca-2, ncam-1, ncap-1, ncbp-1, ncbp-2, nccd-1, ncl-1, ncs-1, ncs-3, ncs-4, ncs-5, ncx-1, ncx-2, ncx-4,
ncx-5, ncx-9, ndab-1, ndab-2, ndc-80, ndg-4, ndk-1, ndnf-1, ndrr-1, ndrr-2, ndua-12, ndua-13, ndua-7, ndub-10, ndub-11, ndub-3, ndub-5, ndub-6, ndub-7, ndub-8, nduc-2, nduf-2.2, nduf-5, nduf-7, nduf-9,
ndus-8, nduv-2, nduv-3, ndx-1, ndx-4, ndx-6, ndx-8, ned-8, nefr-1, nemp-1, nep-1, nep-10, nep-11, nep-13, nep-14, nep-16, nep-19, nep-2, nep-20, nep-21, nep-26, nep-4, nep-6, nep-9, neto-1,
nex-1, nex-2, nex-3, nex-4, nfi-1, nfm-1, nfs-1, nft-1, nfx-1, nfya-1, nfya-2, nfyc-1, ngn-1, nhj-1, nhl-2, nhr-10, nhr-101, nhr-103, nhr-104, nhr-105, nhr-106, nhr-107, nhr-108, nhr-109, nhr-111,
nhr-113, nhr-119, nhr-122, nhr-124, nhr-125, nhr-127, nhr-130, nhr-132, nhr-134, nhr-14, nhr-141, nhr-149, nhr-150, nhr-153, nhr-156, nhr-157, nhr-158, nhr-159, nhr-16, nhr-161, nhr-162, nhr-165, nhr-166, nhr-167, nhr-169,
nhr-171, nhr-172, nhr-173, nhr-175, nhr-176, nhr-177, nhr-179, nhr-18, nhr-180, nhr-181, nhr-182, nhr-183, nhr-185, nhr-186, nhr-187, nhr-19, nhr-193, nhr-196, nhr-197, nhr-198, nhr-203, nhr-206, nhr-208, nhr-210, nhr-211,
nhr-212, nhr-213, nhr-216, nhr-219, nhr-225, nhr-227, nhr-23, nhr-233, nhr-236, nhr-237, nhr-244, nhr-245, nhr-246, nhr-249, nhr-25, nhr-251, nhr-259, nhr-26, nhr-260, nhr-261, nhr-263, nhr-264, nhr-265, nhr-266, nhr-267,
nhr-268, nhr-269, nhr-27, nhr-272, nhr-273, nhr-274, nhr-280, nhr-282, nhr-286, nhr-287, nhr-290, nhr-291, nhr-31, nhr-32, nhr-38, nhr-41, nhr-45, nhr-46, nhr-49, nhr-54, nhr-55, nhr-57, nhr-59, nhr-60, nhr-61,
nhr-62, nhr-63, nhr-64, nhr-67, nhr-68, nhr-71, nhr-73, nhr-74, nhr-75, nhr-76, nhr-77, nhr-80, nhr-83, nhr-84, nhr-85, nhr-86, nhr-91, nhx-2, nhx-3, nhx-8, nipa-1, nipi-3, nit-1, nkat-1, nkb-1,
nkb-3, nkcc-1, nlf-1, nlp-1, nlp-11, nlp-12, nlp-13, nlp-15, nlp-18, nlp-2, nlp-20, nlp-22, nlp-23, nlp-24, nlp-25, nlp-26, nlp-28, nlp-29, nlp-30, nlp-31, nlp-32, nlp-33, nlp-34, nlp-36, nlp-39,
nlp-43, nlp-45, nlp-46, nlp-48, nlp-49, nlp-5, nlp-52, nlp-53, nlp-55, nlp-56, nlp-58, nlp-60, nlp-64, nlp-66, nlp-68, nlp-71, nlp-76, nlp-80, nlp-82, nlp-88, nlp-9, nmad-1, nmat-1, nmr-1, nmr-2,
nmrk-1, nmt-1, nmtn-1, nmur-1, nmy-1, nnt-1, noah-1, noah-2, nobh-1, nol-10, nol-16, nol-9, nola-3, nop-1, nos-1, nos-3, nosr-1, npax-1, npax-2, npax-4, nphp-1, nphp-2, npp-1, npp-10, npp-13,
npp-14, npp-16, npp-19, npp-23, npp-25, npp-3, npp-4, npp-5, npp-8, npp-9, npr-10, npr-15, npr-17, npr-18, npr-19, npr-2, npr-20, npr-21, npr-23, npr-24, npr-30, npr-31, npr-32, npr-33, npr-36,
npr-39, npr-4, npr-41, npr-44, npr-5, npr-8, npr-9, nprl-3, nra-1, nra-2, nra-3, nra-4, nrde-4, nrf-5, nrfl-1, nrps-1, nrsn-1, nrx-1, nse-4, nspa-6, nspa-7, nspa-8, nspb-1, nspb-12, nspb-2,
nspb-3, nspb-4, nspb-6, nspb-7, nspd-10, nspd-2, nspd-4, nspd-7, nspd-8, nspe-4, nspe-5, nspe-7, nspf-1, nspg-4, nspg-7.1, nspg-7.2, nsph-1.1, nsph-2, nsph-3.2, nsph-4.1, nsph-4.2, nssp-13, nssp-15, nssp-16, nssp-17,
nssp-2, nssp-21, nssp-22, nssp-25, nssp-28, nssp-29, nssp-3, nssp-34, nssp-35, nssp-36, nssp-38, nssp-39, nssp-4, nssp-41, nssp-43, nssp-44, nssp-47, nssp-48, nssp-5, nssp-51, nssp-52, nssp-55, nssp-58, nssp-6, nssp-60,
nssp-61, nssp-62, nssp-65, nssp-67, nssp-68, nssp-7, nssp-70, nssp-71, nssp-72, nssp-73, nssp-74, nssp-76, nssp-79, nssp-8, nssp-80, nssp-87, nssp-88, nssp-90, nstp-10, nstp-2, nstp-3, nstp-6, nstp-7, nstp-8, nsun-1,
nsun-2, nsun-4, nsun-5, nsy-7, nte-2, ntfc-1, nth-1, ntl-11, ntl-2.1, ntl-3, ntl-4, ntl-9, ntr-1, nuaf-1, nuaf-3, nuaf-7, nubp-1, nuc-1, nucl-1, nud-1, nud-2, num-1, numr-1, numr-2, nuo-3,
nuo-5, nuo-6, nurf-1, nxf-1, nxf-2, nxnr-1, nxt-1, nyn-1, nyn-2, nyn-3, oac-10, oac-11, oac-13, oac-14, oac-15, oac-19, oac-21, oac-22, oac-23, oac-24, oac-26, oac-27, oac-29, oac-31, oac-34,
oac-35, oac-36, oac-4, oac-40, oac-41, oac-42, oac-48, oac-50, oac-53, oac-54, oac-55, oac-56, oac-6, oac-60, oac-7, oac-9, oat-1, oaz-1, obr-1, obr-2, obr-3, ocr-1, oct-1, octr-1, odc-1,
odd-1, odd-2, odr-4, odr-7, odr-8, oga-1, ogdh-1, oig-1, oig-2, oig-4, oig-8, ola-1, old-1, old-2, oma-1, ora-1, orc-1, orc-2, orc-4, orc-5, osgn-1, osm-1, osm-11, osm-12, osm-3,
osm-6, osm-9, osp-1, osr-1, osta-2, ostd-1, ostf-4, otpl-2, otpl-3, otpl-4, otpl-6, otpl-7, otpl-8, otub-4, oxa-1, oxy-4, pab-2, pac-1, pacl-1, pacs-1, pad-1, paf-1, paf-2, pafo-1, pah-1,
pal-1, pals-15, pals-18, pals-20, pals-23, pals-28, pals-29, pals-3, pals-30, pals-33, pals-36, pals-37, pals-39, pals-4, pals-40, pals-6, pals-8, pam-1, paml-1, pan-1, pana-1, panl-3, papl-1, paqr-2, par-2,
par-3, par-6, parg-2, parn-2, parp-1, parp-2, pas-1, pas-2, pas-7, pat-3, pat-4, pat-6, patr-1, pax-2, paxt-1, pbo-1, pbo-4, pbo-5, pbs-2, pbs-3, pbs-5, pcaf-1, pcf-11, pch-2, pck-1,
pcm-1, pcmd-1, pcp-2, pcp-3, pcp-4, pcp-5, pcs-1, pcyt-1, PDB1.1, pde-12, pde-3, pde-5, pdf-1, pdha-1, pdhk-2, pdl-1, pdp-1, pef-1, pei-1, pelo-1, penr-1, perm-1, perm-3, perm-5, pes-1,
pes-10, pes-2.1, pes-2.2, pes-5, pes-9, pezo-1, pfas-1, pfd-2, pfd-3, pfk-1.1, pfkb-1.2, pfn-1, pfn-2, pgam-5, pgap-1, pgap-3, pghm-1, pgl-1, pgl-3, pgm-1, pgp-10, pgp-11, pgp-13, pgp-2, pgp-5,
pgp-6, pgp-9, pgs-1, pha-1, phaf-1, phat-4, phat-7, phat-8, phdh-1, phf-10, phf-14, phf-15, phf-30, phf-33, phf-5, phkb-1, phlp-2, pho-1, pho-11, pho-12, pho-14, pho-6, pho-9, php-3, phy-2,
phy-3, picc-1, picd-1, pid-1, pid-2, pid-4, pid-5, pie-1, pif-1, pifk-1A, pig-1, pigb-1, pigc-1, pigg-1, pigk-1, pigl-1, pign-1, pigo-1, pigs-1, pigt-1, pik-1, piki-1, pink-1, pinn-1, pis-1,
pitp-1, pitr-2, pitr-4, pitr-5, pitr-6, pix-1, pkc-2, pkc-3, pkd-2, pkg-2, pkhm-2, pkn-1, plc-1, plc-3, plc-4, plep-1, plg-1, plk-1, plk-2, plk-3, pll-1, plp-1, plpp-1.2, plpp-1.3, plpr-1,
plrg-1, pmp-1, pmp-3, pmp-5, pmr-1, pms-2, pmt-1, pnc-1, png-1, pod-1, pola-1, pold-1, pold-2, pole-2, pole-3, pole-4, polh-1, polq-1, poml-1, poml-2, poml-3, poml-4, pop-1, popl-5, popl-7,
pot-1, ppat-1, ppfr-4, ppgn-1, pph-4.1, pph-4.2, pph-5, pph-6, pph-7, ppk-1, ppk-2, ppk-3, ppm-1.A, ppm-1.D, ppm-1.G, ppm-1.H, ppt-1, ppw-2, pqm-1, pqm-96, pqn-10, pqn-13, pqn-15, pqn-16, pqn-18,
pqn-21, pqn-22, pqn-27, pqn-29, pqn-31, pqn-37, pqn-42, pqn-54, pqn-57, pqn-59, pqn-62, pqn-63, pqn-65, pqn-67, pqn-70, pqn-72, pqn-73, pqn-74, pqn-8, pqn-82, pqn-83, pqn-87, pqn-88, pqn-92, pqn-94,
praf-3, prcc-1, prde-1, prdm-14, prdx-3, prel-3, prg-1, prg-2, prhg-1, prk-2, prmt-4, prmt-5, prmt-7, prmt-9, pro-3, prom-1, prp-18, prp-21, prp-3, prp-38, prp-4, prp-40, prp-6, prp-8, prp-9,
prx-1, prx-11, prx-12, prx-3, psd-1, psf-1, psf-2, psme-3, psr-1, pssy-1, pssy-2, pstk-1, ptb-1, ptc-2, ptc-3, ptl-1, ptp-1, ptp-3, ptp-5.1, ptp-5.3, ptp-8, ptps-1, ptr-10, ptr-11, ptr-15,
ptr-16, ptr-18, ptr-2, ptr-20, ptr-22, ptr-24, ptr-3, ptr-6, ptr-8, ptr-9, ptrg-1, pud-1.1, pud-1.2, pud-4, pudl-1, pudl-2, puf-11, puf-12, puf-5, puf-6, puf-9, pugs-1, pugs-10, pugs-11, pugs-2,
pugs-5, pugs-7, pugs-8, pup-3, pus-1, pvf-1, pwp-1, pxf-1, pxl-1, pxmp-4, pxn-2, pyc-1, pycr-4, pygl-1, pyk-1, pzf-1, qars-1, qns-1, qui-1, R01E6.2, R01H2.1, R01H2.2, R01H2.4, R02C2.7, R02D3.8,
R02D5.10, R02D5.4, R02D5.6, R02D5.8, R02E4.1, R02F11.9, R02F2.5, R02F2.6, R03A10.5, R03C1.1, R03D7.15, R03E9.2, R03G8.1, R03G8.6, R04A9.1, R04A9.3, R04A9.6, R04A9.7, R04B3.2, R04B5.6, R04B5.7, R04D3.3, R04D3.4, R04E5.7, R04E5.8,
R05A10.4, R05A10.5, R05A10.8, R05C11.2, R05D11.9, R05D3.6, R05D3.9, R05D7.2, R05D7.7, R05D8.11, R05F9.9, R05G6.11, R05G6.12, R05G6.4, R05G6.5, R05G6.9, R05G9.1, R05G9.3, R05G9.5, R05G9R.1, R05H10.1, R05H5.3, R05H5.4, R06A10.4, R06B10.1,
R06B10.7, R06C1.6, R06F6.8, R07A4.4, R07B1.11, R07B1.6, R07B1.9, R07B7.2, R07B7.6, R07B7.8, R07C12.4, R07C3.13, R07C3.3, R07D5.2, R07E3.7, R07E4.1, R07E5.11, R07E5.15, R07E5.6, R07E5.7, R07G3.7, R07H5.11, R08A2.1, R08A2.9, R08B4.3,
R08C7.1, R08C7.11, R08C7.8, R08D7.4, R08E3.2, R08E5.1, R08E5.4, R08F11.1, R08F11.4, R08H2.10, R09A1.3, R09A8.9, R09D1.12, R09D1.13, R09D1.14, R09E10.1, R09E10.5, R09E10.8, R09E12.9, R09F10.1, R09F10.3, R09F10.8, R09H10.5, R09H10.7, R09H3.2,
R102.10, R106.5, R107.5, R107.9, R10A10.1, R10D12.6, R10D12.7, R10E11.5, R10E12.2, R10E4.11, R10E4.9, R10E8.3, R10E8.8, R10F2.5, R10H10.3, R10H10.7, R11.3, R119.1, R119.5, R11D1.2, R11D1.4, R11D1.7, R11E3.1, R11E3.2, R11F4.3,
R11G1.1, R11G1.7, R11G10.3, R11G10.4, R11G11.3, R12A1.3, R12B2.6, R12C12.10, R12C12.4, R12C12.5, R12C12.8, R12E2.11, R12E2.6, R12E2.7, R12G8.1, R12H7.4, R13A1.10, R13A1.3, R13A5.15, R13D11.10, R13D11.11, R13D11.3, R13H4.2, R13H4.5, R13H4.6,
R144.10, R144.12, R144.19, R144.3, R144.6, R148.7, R151.1, R151.4, R155.4, R160.5, R166.2, R166.3, R186.3, R193.1, R193.2, R31.2, R53.4, R74.7, R74.8, rab-1, rab-11.1, rab-11.2, rab-14, rab-18, rab-21,
rab-28, rab-3, rab-33, rab-35, rab-37, rab-5, rab-7, rabi-1, rabn-5, rabr-2, rabr-3, rabr-4, rack-1, rad-50, rad-54.B, rad-54.L, rae-1, ragc-1, ram-5, ran-1, ran-5, rap-1, rap-2, rbbp-5, rbc-1,
rbd-1, rbg-1, rbg-2, rbg-3, rbm-12, rbm-22, rbm-25, rbm-28, rbm-3.1, rbm-3.2, rbm-39, rbm-5, rbmx-2, rbpl-1, rbr-2, rbx-1, rbx-2, rcan-1, rcat-1, rcd-1, rcor-1, rcs-1, rde-10, rde-12, rde-2,
rde-3, rdl-1, rdy-2, rec-1, ref-1, ref-2, rege-1, rei-2, rep-1, repo-1, reps-1, rev-1, rfc-1, rfc-3, rfc-4, rfgp-2, rfip-1, rfip-2, rfl-1, rft-1, rfth-1, rga-5, rga-6, rgef-1, rgr-1,
rgs-10, rgs-11, rgs-4, rgs-5, rgs-8.1, rgs-8.2, rgs-9, rhgf-1, rhgf-3, rhi-1, rhr-2, ric-3, ric-4, ric-7, ric-8, rict-1, rig-1, rig-3, rig-5, rig-6, rike-1, ril-2, rilp-1, riok-2, rip-1,
rlbp-1, rle-1, rmd-2, rme-1, rme-4, rmh-2, rmif-2, rml-3, rml-4, rml-5, rnf-113, rnf-121, rnf-126, rnf-145, rnh-1.3, rnp-1, rnp-2, rnp-6, rnp-9, rnr-1, rnst-2, rnt-1, rocf-1, rod-1, rog-1,
rol-1, rol-6, rom-2, rom-4, rom-5, romo-1, rotr-1, row-1, rpa-1, rpa-3, rpac-40, rpap-2, rpb-11, rpb-5, rpb-6, rpb-7, rpc-1, rpc-11, rpc-2, rpc-25, rpi-1, rpi-2, rpia-1, rpl-10a, rpl-11.2,
rpl-12, rpl-13, rpl-13A, rpl-17, rpl-21, rpl-22, rpl-23, rpl-23A.2, rpl-24, rpl-26, rpl-27A, rpl-28, rpl-3, rpl-30, rpl-31, rpl-32, rpl-35, rpl-35A, rpl-37.1, rpl-37.2, rpl-37A, rpl-4, rpl-7, rplp-1, rpm-1,
rpms-1, rpn-11, rpn-12, rpn-13, rpn-2, rpn-6.1, rpn-9, rpoa-2, rpom-1, rps-10, rps-12, rps-13, rps-15, rps-17, rps-2, rps-21, rps-23, rps-25, rps-26, rps-27, rpsa-1, rpt-2, rpt-4, rrc-1, rrf-1,
rrf-2, rrf-3, rrp-1, rrp-8, rsbp-1, rsd-2, rsd-3, rsef-1, rskn-1, rskn-2, rsks-1, rsl-24D1, rsp-5, rsp-8, rsr-1, rtcb-1, rtel-1, rtfo-1, rund-1, ruvb-2, sac-2, sacy-1, sad-1, saeg-1, saeg-2,
sago-1, sahd-1, sam-10, sam-4, sams-1, sams-3, sams-5, san-1, sand-1, sao-1, sap-49, saps-1, sar-1, sars-1, sars-2, sart-3, sas-4, sas-5, sas-7, sax-1, sax-3, sbds-1, sbp-1, sca-1, scav-1,
scav-2, scav-6, scbp-2, scc-3, scl-1, scl-13, scl-15, scl-17, scl-18, scl-2, scl-20, scl-21, scl-23, scl-24, scl-26, scl-3, scl-5, scl-6, scl-7, scl-8, scly-1, scp-1, scpl-1, scpr-1, scrm-5,
scrm-8, scyl-1, sdc-3, sde-2, sdf-9, sdha-2, sdhb-1, sdhd-1, sdz-1, sdz-13, sdz-14, sdz-18, sdz-19, sdz-2, sdz-20, sdz-21, sdz-23, sdz-25, sdz-28, sdz-30, sdz-37, sdz-4, sdz-6, sdz-7, seb-3,
sec-15, sec-20, sec-23, sec-24.1, sec-24.2, sec-3, sec-31, sec-6, sec-62, secs-1, seip-1, sek-6, sel-10, sel-11, sel-2, seld-1, sem-2, sem-5, semi-1, semo-1, sep-1, ser-2, ser-3, sesn-1, set-1,
set-10, set-11, set-12, set-15, set-18, set-19, set-20, set-23, set-25, set-29, set-30, set-31, set-33, set-6, set-9, seu-1, sex-1, sfa-1, sftb-6, sfxn-1.1, sfxn-1.2, sfxn-1.4, sfxn-5, sgo-1, shc-1,
shc-2, shpk-1, shq-1, shw-1, shw-3, siah-1, sid-2, sinh-1, sipa-1, sir-2.1, sir-2.3, ska-1, ska-3, skih-2, sknr-1, skpo-2, skpo-3, skpt-1, skr-13, skr-14, skr-15, skr-17, skr-18, skr-20, skr-21,
skr-7, slc-17.1, slc-17.3, slc-17.8, slc-17.9, slc-25A18.1, slc-25A18.2, slc-25A29, slc-25A37, slc-25A51, slc-28.2, slc-30A5, slc-36.4, slc-36.5, slc-5A12, slcr-46.2, sld-2, slfl-3, slfl-4, slfl-5, sli-1, slr-2, sluh-7, slx-1, sma-3,
sma-4, smap-1, smc-3, smc-4, smc-5, smcr-8, smd-1, smex-2, smf-1, smg-2, smg-3, smg-4, smg-5, smg-7, smg-8, smg-9, smgl-2, smi-1, smim-14, smo-1, smoc-1, smr-1, smrd-1, smrn-1, sms-5,
smu-1, smu-2, smvt-1, sna-2, sna-3, snap-29, snb-1, snb-2, snb-5, snb-6, snb-7, snet-1, snf-11, snf-12, snf-2, snf-5, snf-6, snf-7, sng-1, snn-1, snpc-1.1, snpc-1.3, snpc-1.4, snpc-3.2, snpc-3.3,
snpc-3.4, snpc-4, snpn-1, snr-1, snr-3, snr-5, snr-6, snr-7, snrp-200, snrp-3, snrp-40.1, snrp-40.2, snt-1, snt-2, snt-5, snt-6, snt-7, snu-23, snx-13, snx-14, snx-17, snx-3, snx-6, soc-1, soc-2,
soc-3, sod-1, sod-3, sol-1, sol-2, sor-1, sorb-1, sorf-2, sos-1, sox-3, spat-1, spat-2, spat-3, spc-1, spc-2, spch-1, spch-2, spch-3, spcs-1, spcs-3, spd-1, spd-5, spdl-1, spds-1, spe-17,
spe-18, spe-29, spe-39, spe-4, spe-40, spe-42, spe-44, spe-48, spe-49, spe-58, spe-6, spe-9, spex-2, spex-3, spg-20, spg-7, spgt-1, spi-3, spig-1, spig-10, spig-11, spig-13, spig-14, spig-15, spig-16,
spig-17, spig-3, spig-4, spig-6, spig-9, spl-3, spn-4, spp-1, spp-12, spp-13, spp-15, spp-19, spp-21, spp-23, spp-24, spp-4, spp-5, spp-6, spp-7, spp-8, spp-9, spr-1, spr-4, spsb-1, spsb-2,
spt-16, spt-4, sptf-3, sptl-1, sptl-3, spv-1, sqd-1, sql-1, sqrd-1, sqst-3, sqt-1, sqt-3, sqv-2, sqv-3, sqv-7, sra-1, sra-12, sra-14, sra-18, sra-26, sra-27, sra-28, sra-30, sra-33, sra-34,
sra-35, sra-36, sra-38, sra-39, sra-4, sra-6, srab-10, srab-11, srab-14, srab-17, srab-18, srab-20, srab-21, srab-22, srab-23, srab-24, srab-25, srab-26, srab-3, srab-8, srb-11, srb-12, srb-13, srb-15, srb-17,
srb-19, srb-2, srb-3, srb-5, srb-6, srb-8, srb-9, srbc-15, srbc-16, srbc-19, srbc-20, srbc-21, srbc-22, srbc-24, srbc-27, srbc-29, srbc-30, srbc-31, srbc-34, srbc-36, srbc-41, srbc-42, srbc-43, srbc-44, srbc-5,
srbc-50, srbc-51, srbc-56, srbc-57, srbc-58, srbc-59, srbc-61, srbc-62, srbc-63, srbc-65, srbc-66, srbc-68, srbc-7, srbc-70, srbc-75, srbc-78, srbc-79, srbc-8, srbc-9, srd-12, srd-16, srd-2, srd-21, srd-23, srd-26,
srd-27, srd-28, srd-3, srd-30, srd-31, srd-32, srd-36, srd-38, srd-39, srd-4, srd-42, srd-43, srd-44, srd-45, srd-46, srd-49, srd-5, srd-53, srd-54, srd-58, srd-59, srd-60, srd-64, srd-65, srd-66,
srd-67, srd-68, srd-7, srd-70, srd-71, srd-72, srd-73, srd-8, srd-9, srdf-2.1, srdf-2.2, sre-1, sre-11, sre-2, sre-21, sre-22, sre-30, sre-31, sre-32, sre-36, sre-38, sre-39, sre-4, sre-44, sre-45,
sre-46, sre-48, sre-50, sre-53, sre-6, srf-2, srf-3, srf-5, srg-1, srg-20, srg-21, srg-22, srg-23, srg-26, srg-28, srg-30, srg-32, srg-34, srg-37, srg-42, srg-45, srg-46, srg-47, srg-48, srg-50,
srg-57, srg-59, srg-62, srg-64, srg-68, srh-10, srh-100, srh-102, srh-113, srh-119, srh-123, srh-125, srh-127, srh-130, srh-132, srh-133, srh-141, srh-145, srh-147, srh-154, srh-159, srh-16, srh-167, srh-169, srh-17,
srh-172, srh-173, srh-174, srh-177, srh-179, srh-181, srh-187, srh-192, srh-193, srh-194, srh-195, srh-2, srh-200, srh-204, srh-209, srh-211, srh-212, srh-213, srh-215, srh-216, srh-218, srh-22, srh-222, srh-223, srh-23,
srh-231, srh-233, srh-234, srh-235, srh-236, srh-237, srh-24, srh-244, srh-247, srh-25, srh-250, srh-251, srh-252, srh-255, srh-258, srh-265, srh-266, srh-268, srh-27, srh-270, srh-272, srh-274, srh-278, srh-279, srh-283,
srh-284, srh-286, srh-287, srh-288, srh-290, srh-291, srh-295, srh-296, srh-297, srh-299, srh-303, srh-304, srh-31, srh-32, srh-34, srh-37, srh-38, srh-39, srh-41, srh-45, srh-46, srh-47, srh-48, srh-5, srh-50,
srh-52, srh-59, srh-60, srh-61, srh-62, srh-63, srh-71, srh-73, srh-74, srh-77, srh-78, srh-8, srh-82, srh-83, srh-88, srh-92, srh-95, srh-98, sri-11, sri-12, sri-13, sri-14, sri-16, sri-17, sri-18,
sri-19, sri-2, sri-21, sri-25, sri-26, sri-29, sri-30, sri-32, sri-33, sri-38, sri-4, sri-46, sri-50, sri-54, sri-6, sri-65, sri-67, sri-7, sri-71, sri-74, sri-77, sri-9, srj-1, srj-10, srj-13,
srj-14, srj-16, srj-18, srj-19, srj-21, srj-23, srj-26, srj-27, srj-29, srj-32, srj-33, srj-37, srj-38, srj-39, srj-40, srj-44, srj-49, srj-5, srj-53, srj-54, srj-55, srj-57, srlf-1, srlf-11, srlf-14,
srlf-15, srlf-17, srlf-18, srlf-28, srlf-29, srlf-3, srlf-30, srlf-31, srlf-36, srlf-37, srlf-6, srlf-7, srm-2, srm-6, srn-1, srp-2, srp-5, srp-7, srpa-68, srr-1, srr-10, srr-2, srr-3, srr-4, srr-5,
srr-6, srr-7, srrt-1, srsx-1, srsx-10, srsx-11, srsx-12, srsx-13, srsx-14, srsx-18, srsx-2, srsx-24, srsx-26, srsx-3, srsx-30, srsx-32, srsx-36, srsx-37, srsx-38, srsx-39, srsx-40, srsx-5, srsx-8, srsx-9, srsy-2,
srt-1, srt-13, srt-15, srt-17, srt-18, srt-19, srt-2, srt-22, srt-23, srt-24, srt-25, srt-26, srt-27, srt-29, srt-31, srt-33, srt-34, srt-36, srt-4, srt-41, srt-43, srt-44, srt-45, srt-47, srt-48,
srt-49, srt-5, srt-50, srt-55, srt-56, srt-59, srt-6, srt-62, srt-64, srt-65, srt-67, srt-7, srt-71, srt-72, srt-8, srt-9, srtx-1, sru-1, sru-11, sru-12, sru-13, sru-20, sru-23, sru-24, sru-26,
sru-27, sru-28, sru-3, sru-31, sru-33, sru-35, sru-37, sru-38, sru-40, sru-44, sru-45, sru-47, sru-6, sru-8, srv-1, srv-11, srv-12, srv-15, srv-16, srv-24, srv-26, srv-27, srv-28, srv-3, srv-34,
srv-4, srv-5, srv-6, srv-8, srv-9, srw-10, srw-100, srw-102, srw-103, srw-107, srw-108, srw-11, srw-111, srw-113, srw-115, srw-118, srw-119, srw-121, srw-123, srw-124, srw-127, srw-129, srw-130, srw-132, srw-133,
srw-137, srw-138, srw-139, srw-14, srw-140, srw-141, srw-142, srw-143, srw-145, srw-15, srw-17, srw-20, srw-22, srw-26, srw-3, srw-31, srw-38, srw-41, srw-42, srw-43, srw-44, srw-47, srw-48, srw-53, srw-54,
srw-58, srw-59, srw-6, srw-60, srw-65, srw-67, srw-68, srw-7, srw-71, srw-76, srw-77, srw-8, srw-82, srw-83, srw-85, srw-86, srw-88, srw-9, srw-94, srw-97, srw-98, srx-101, srx-102, srx-104, srx-105,
srx-108, srx-110, srx-111, srx-112, srx-114, srx-117, srx-118, srx-12, srx-122, srx-125, srx-128, srx-129, srx-13, srx-131, srx-134, srx-135, srx-137, srx-14, srx-16, srx-18, srx-20, srx-23, srx-24, srx-26, srx-28,
srx-29, srx-31, srx-32, srx-35, srx-36, srx-39, srx-4, srx-45, srx-46, srx-48, srx-5, srx-53, srx-55, srx-56, srx-59, srx-62, srx-63, srx-64, srx-67, srx-7, srx-73, srx-77, srx-8, srx-80, srx-82,
srx-87, srx-88, srx-93, srx-95, srx-96, srx-98, srxa-10, srxa-11, srxa-13, srxa-14, srxa-16, srxa-18, srxa-19, srxa-2, srxa-4, srxa-5, srxa-8, srz-103, srz-105, srz-11, srz-14, srz-15, srz-18, srz-24, srz-29,
srz-3, srz-31, srz-32, srz-38, srz-42, srz-43, srz-48, srz-5, srz-56, srz-58, srz-6, srz-61, srz-62, srz-64, srz-66, srz-67, srz-70, srz-72, srz-74, srz-75, srz-76, srz-8, srz-85, srz-9, srz-94,
srz-95, srz-99, ssl-1, ssna-1, ssp-11, ssp-16, ssp-28, ssp-33, ssp-34, ssp-37, ssp-9, ssq-2, sss-1, sss-2, sst-20, ssu-2, ssup-72, stc-1, stdh-3, stg-2, sth-1, stha-3, sti-1, stip-1, stn-2,
sto-2, sto-3, sto-4, sto-5, sto-6, str-10, str-111, str-113, str-118, str-120, str-122, str-123, str-129, str-13, str-131, str-135, str-136, str-138, str-14, str-141, str-143, str-144, str-146, str-148, str-149,
str-15, str-151, str-154, str-158, str-159, str-160, str-166, str-168, str-170, str-171, str-172, str-173, str-174, str-18, str-182, str-183, str-188, str-193, str-2, str-20, str-204, str-205, str-206, str-207, str-209,
str-211, str-222, str-225, str-226, str-23, str-230, str-233, str-240, str-243, str-244, str-245, str-246, str-247, str-250, str-256, str-257, str-258, str-260, str-261, str-263, str-265, str-267, str-27, str-28, str-3,
str-30, str-31, str-32, str-33, str-38, str-4, str-41, str-43, str-52, str-56, str-57, str-60, str-61, str-63, str-64, str-66, str-67, str-69, str-7, str-71, str-73, str-74, str-76, str-8, str-81,
str-82, str-85, str-87, str-88, str-89, str-9, str-96, str-97, strd-1, strl-1, strt-10, strt-7, subs-4, suca-1, such-1, sucl-2, suds-3, suex-2, suf-1, sul-1, sulp-2, sulp-5, sulp-6, sulp-8, sumv-1,
sumv-2, sun-1, sup-1, sup-17, sup-18, sup-36, sup-37, sup-46, sup-9, sur-7, sut-2, svh-1, swah-1, swan-1, swan-2, swd-2.1, swip-10, swp-1, sws-1, swsn-3, swsn-6, swt-2, swt-4, swt-7, syd-1,
syd-2, syd-9, sydn-1, syf-1, syf-2, sym-3, syp-2, syp-3, syp-5, sys-1, sysm-1, syx-16, syx-18, syx-4, syx-5, syx-6, szy-4, T01B7.13, T01C3.3, T01C4.8, T01C8.3, T01D1.3, T01D1.4, T01D3.6, T01G1.4,
T01H3.2, T02B11.4, T02B11.6, T02B11.9, T02C1.1, T02E9.6, T02G5.11, T02G5.14, T02G5.15, T02G5.3, T02G5.4, T02G5.7, T02G6.1, T02G6.11, T02G6.5, T02H6.10, T02H6.11, T02H6.3, T02H6.4, T02H6.7, T02H6.8, T02H6.9, T03D8.6, T03E6.8, T03E6.9

Transcription factor: F19F10.1 (ETS domain-containing protein)
